nephrotic syndrome, type 24
Homo sapiens, GenCC gene-disease validity submissions

Identifier: MONDO:0031008

Genes (1):
- DAAM2 (dishevelled associated activator of morphogenesis 2): strong (autosomal recessive, Labcorp Genetics (formerly Invitae)) PMID:33232676; strong (autosomal recessive, PanelApp Australia) PMID:33232676 PMID:38860410
